Organism: Bos taurus
Source: Gene Ontology annotations
Aspect: biological process
Evidence codes: IBA biological aspect of ancestor; IEA electronic annotation

Genes annotated directly (3):
- COL1A2 (collagen type I alpha 2 chain): involved in, IBA
- COL1A1 (collagen type I alpha 1 chain): involved in, IBA
- DSP (desmoplakin): involved in, IBA

Genes annotated directly: involved in, IEA (11):
BLOC1S6, COL5A1, COL5A2, DHCR24, KRT9, NFKBIZ, PKD1, RYR1, TRAF3IP2, TSSK1, WNT10A

Further genes annotated to more specific terms (78):
WNT16, ST14, RHBDF2, LOC507184, KDF1, ASAH1, LOC787600, TGM3, CLDN1, ALOX12B, LOC100336907, DLL1, CASP3, MED1, A0AAA9THS2, CLDN4, KRT14, HDAC1, TGFB2, ALOX12, KRT73, KRT27, ANXA1, SFN, SCEL,
HDAC3, APCDD1, DSC1, FA2H, KRT74, KRT78, KRT77, KRT5, KRT80, CERS3, CSTA, KRT75, KRT83, SLC39A2, KRT79, SLC39A7, DSG1, KRT86, GATA6, PPP3CA, INHBA, LOC618359, KRT25, KRT10, TP63,
GRHL2, ALOXE3, WNT5A, IL17A, LSR, KRT28, TGM1, KRT84, KRT71, IL18, ACER1, KRT81, KRT17, ALX4, AHDC1, KRT72, KRT2, CDSN, KRT1, PNPLA1, ABCA12, KLF4, POU2F3, KRT7, CYSRT1,
KRT3, CLIC4, TMEM79

GO term: skin development
The process whose specific outcome is the progression of the skin over time, from its formation to the mature structure. The skin is the external membranous integument of an animal. In vertebrates the skin generally consists of two layers, an outer nonsensitive and nonvascular epidermis (cuticle or skarfskin) composed of cells which are constantly growing and multiplying in the deeper, and being thrown off in the superficial layers, as well as an inner vascular dermis (cutis, corium or true skin) composed mostly of connective tissue.
Identifier: GO:0043588
Synonyms: animal skin development
Parent terms: is a animal organ development
Child terms with annotated genes: keratinocyte differentiation (49); skin morphogenesis (3); sebaceous gland development (3); skin epidermis development (34)
